Gene set: Human gammaherpesvirus 8 ORF67 (gene: ORF67)
Species: Homo sapiens
Database: Enrichr library Virus-Host PPI P-HIPSTer 2020
Set type: human proteins that interact, or are predicted to interact, with a virus or viral protein
Resource: http://phipster.org/

Genes (18):
TARS1, SFN, YWHAB, STAT1, YWHAZ, SRC, GRB2, NDUFA9, YWHAG, YWHAE, VCAM1, ELAVL1, ITGA4, YWHAQ, ESR1, YWHAH, STAT3, FN1
